# UGGGACA

Organism: Arabidopsis thaliana
Source: miEAA, miRBase Seed family mature

microRNAs (1):
- ath-miR5666
